Organism: Gallus gallus
Source: miEAA, GO Annotations indirect mature

microRNAs (1):
- gga-miR-365-3p

microRNA set: negative regulation of striated muscle tissue development (GO:0045843)
